GeneRIF Biological Term Annotations
Organism: Homo sapiens
Source: Harmonizome
Statements describing functions of genes distilled from biomedical publications

CACNA1C, GLS, KCNK10 (tissuesreview)
PRM1, PRM2 (transcriptsproteins)
CNR2, GPR55 (tissueinjuring)
IL13, IL18 (arthritisjia)
FOSL2, JUN (culturedriven)
CDC42, LRP1B, RHOA (cdc42rhoa)
CHRNA3, CHRNA5, CNR2, SLC6A4 (abusedependence)
SLC26A3, SLC26A4, SLC26A9 (chloridebicarbonate)
AR, FAM177A1, MIR124-1, REST (mir124a)
PARK7, SNCA (progressionseverity)
STAT3, TWIST1 (epitheliummesenchymal)
EGF, VEGFA (egfrs4444903)
NKIRAS2, TNFAIP3 (mir125binduced)
AHR, BMP15, BMPR2, GDF9, ITGA6, KLF9 (factor9)
CCDC39, RSPH1 (axonemes)
CSNK2A1, PML (csnk2a1p)
CIITA, IFNG (ciitatag)
FMR1, MIR129-1, MIR129-2, MIR221, RET, VCP (mir1295p)
ARHGAP1, ARHGAP8, BCL2, BNIP2, BNIPL, CDC42 (cdc42gap)
BRAF, EGFR, KRAS (egfrdirected)
MIR129-1, MIR129-2 (mir129based)
LILRA2, LILRB1, LILRB2, LILRB3, LILRB4, LILRB5 (cordbloodderived)
COL10A1, FRK, VEGFA (frkcol10a1)
APOE, ATP1A1 (brainregion)
EGFR, FGFR1, IGF1R, MET, NTRK2, PDGFRB (egfrfgfr1cmet)
ADAMTS1, VWF (modificationsmutations)
CDX2, TCF7L2 (intestinerestricted)
MIR193A, MIR9-3 (proliferationinhibiting)
CXCL8, HMOX1, VEGFA (oxideheme)
ADRB2, FOSL1, MMP9, SIGLEC8 (formoterol)
